CREB3L4 (cAMP responsive element binding protein 3 like 4)
Homo sapiens, ChEA3 tissue library, endocrine glands

Content: genes co-expressed with the factor in samples of this tissue

Co-expressed genes (300):
SPA17, KAT5, PNPLA4, PEX11G, CUEDC2, MTCP1, CFAP57, SWI5, THYN1, IFT46, LLNLR-285B5.1, NSMCE1, SLC26A5, FAM229B, RP1-130H16.18, KLHDC9, PGLS, CDK20, RPL36AP51, PRUNE1, GLT8D1, GTF3C6, RPS16, NTHL1, TSNARE1,
STX4, EEF1DP1, RNF167, ATP5MF-PTCD1, AC084219.2, CUTC, TTLL10, SELENOV, BEX1, IFT27, B4GALT7, DERA, HEBP1, RP11-274E7.2, UBLCP1, HAAO, GAPDHP44, RP11-247I13.3, CCDC191, SAT2, TRAPPC2L, TRAPPC1, RP11-627K11.1, MOCS2, PRIMPOL,
XXYAC-YRM2136_A.2, RP11-762I7.5, CFAP73, VPS36, TMEM219, HDAC8, TATDN3, RP11-624L12.1, ABC7-42391500H16.4, AC016734.2, TRA2A, RPL7P2, BEX2, RPS7P11, LRRC43, RSPH1, PGD, FAM174A, PABIR2, ATOX1, GTF2IP23, CIRBP, RP3-347M6.1, SERINC4, RPS3AP26,
CHCHD2P7, BCKDHA, PYURF, RP11-391L3.5, RASGEF1C, ING4, RP11-941H19.2, TMEM59, OCEL1, HMG20B, RP11-92K2.2, HNRNPDL, RPSAP61, ATP5F1BP1, NTPCR, NDUFA7, MXD3, FBXL5, HYI, TOMM6, RAMP1, DCLRE1B, ABCC6P1, RPS18P13, RBBP4P4,
AC010733.5, PCBD1, SLC6A13, RPL4P1, RPSAP5, CFAP96, NDUFB10, AKR1A1, RPL3P3, AMZ2P1, MTFR1L, THSD7B, RP11-84O12.2, SPATA7, UBL7, ACAD8, RAP1A, HNRNPKP2, GSTP1, SLC4A1AP, GLS2, EPCIP, MT1JP, ZNF76, RP3-393P12.1,
HMGN5, MPV17, SDR39U1, RP11-369G6.2, RPSAP46, ADCK2, RPL23AP58, NDUFS4, LDHAP7, KLHDC2, ZBTB14, SLC6A12, PTPRA, RPL23P2, RPL32P29, MYL6P5, CTD-2194F4.2, SMIM19, DMAC1, RP11-14K2.1, HSBP1, RPS2P28, MRPL53, IP6K2, PSME1,
RP11-169K16.8, SGF29, SELENOS, HMGN2P36, TIMM8BP2, BEX4, ABCC11, CNPY2, TMSB15A, ZBTB49, RP11-597K23.1, GLI1, LXN, TLE6, EEF1A1P17, RP11-137N23.1, AC007238.1, CRYZ, DNAJC4, SNU13, PIGFP1, MRPS15, GPR4, RBKS, MRPL21,
CIB2, DNAL4, KSR1, MTIF3, CHADL, NFU1, PHB1P8, IFT74, GSTK1, IMPACT, RPL23AP47, FOXP4, AC006978.6, RPL29P28, TPI1P2, RP11-112J1.1, CTD-2267D19.4, OTUD5, TCEAL9, C11orf52, ABCC6P2, DCTN3, NSL1, RPL7AP11, MMP21,
PTPRN2, PRICKLE4, SPRY3, ECHDC3, AKR1B1P4, LDHAP4, RP11-24H1.1, RPS3AP49, RPS15AP1, RPL7P1, RPL21P2, ZNF222, GAPDHP27, RPL5P23, ALDH1A1, WASHC3, RP11-133N21.7, DRC3, RP11-445P17.5, PDCL3P5, RP11-481H12.1, RPL19P21, NMRK2, RP11-324J13.1, THEM4,
RPL22P22, ART5, RBM17, TMEM208, DYNLL1P2, PPIB, RPL36AP21, SNRPEP3, ATP5PDP2, ALG1L11P, RPL7AP4, AC006116.13, AC002069.5, MAP1LC3A, SCGB2B2, MRPS36P1, CIRSR, RPS10P20, RHOXF1P3, BTF3P5, MRPL28, LAMTOR2, RP1-49C23.1, KIR2DP1, S100Z,
ALG1L10P, MAT2B, RP3-477M7.5, ZNF135, RP3-445O10.1, THRAP3P1, RP4-761I2.5, AC087650.1, OR52A4P, PSMC1P8, RPL3P8, ADIPOR1P2, RFXANK, PCGF1, RP11-79L9.2, VPS26AP1, WDR83, METAP1D, RP11-612J15.3, ATP6V0E1P2, CCDC124, OR4K3, RP5-1052I5.2, CCT5P2, RPL31P35,
RP11-182N22.7, CTD-2587H24.4, CCDC71, ACY1, RP11-93L14.1, AC105402.3, RP11-363I22.3, AC004066.2, KB-1247B1.1, VDAC3P1, HCRTR2, RPL21P112, CIB4, RPL6P9, PQBP1, RP11-778J16.2, RPL23AP89, RPL21P116, PRR13P2, NXF1, AC007899.3, RP11-402L1.12, ADAM1A, RPL7AP57, RPA2P3
